Phenotype: Narrow pelvis bone
Species: Homo sapiens
Database: Human Phenotype Ontology gene annotations
Description: Reduced side to side width of the pelvis.
Identifier: HP:0003275
Parent terms: is a Abnormal pelvis bone morphology

Genes with this phenotype in their diseases (8):
- BGN (biglycan): X-linked spondyloepimetaphyseal dysplasia (OMIM:300106)
- BMPER (BMP binding endothelial regulator): Diaphanospondylodysostosis (ORPHA:66637, very frequent); diaphanospondylodysostosis (OMIM:608022)
- FGFR2 (fibroblast growth factor receptor 2): Antley-Bixler syndrome without genital anomalies or disordered steroidogenesis (OMIM:207410)
- IDUA (alpha-L-iduronidase): Hurler syndrome (ORPHA:93473, frequent)
- PCNT (pericentrin): Microcephalic osteodysplastic primordial dwarfism type II (ORPHA:2637, very frequent); microcephalic osteodysplastic primordial dwarfism type II (OMIM:210720)
- POR (cytochrome p450 oxidoreductase): Antley-Bixler syndrome without genital anomalies or disordered steroidogenesis (OMIM:207410); Congenital adrenal hyperplasia due to cytochrome P450 oxidoreductase deficiency (ORPHA:95699, occasional)
- PTH1R (parathyroid hormone 1 receptor): Eiken syndrome (ORPHA:79106, frequent); Eiken syndrome (OMIM:600002)
- RSPRY1 (ring finger and SPRY domain containing 1): Progressive spondyloepimetaphyseal dysplasia-short stature-short fourth metatarsals-intellectual disability syndrome (ORPHA:457395, frequent); progressive spondyloepimetaphyseal dysplasia-short stature-short fourth metatarsals-intellectual disability syndrome (OMIM:616723)
